microRNA set: NONMMUG003257
Species: Mus musculus
Database: miEAA, NPInter mature

microRNAs (4):
mmu-miR-129-2-3p mmu-miR-708-5p mmu-miR-28a-5p mmu-miR-1224-5p
